Phenotype: Antenatal intracerebral hemorrhage
Species: Homo sapiens
Database: Human Phenotype Ontology gene annotations
Description: Cerebral hemorrhage that occurs before birth.
Identifier: HP:0007023
Synonyms: Antenatal intracerebral haemorrhage
Parent terms: is a Cerebral hemorrhage

Genes with this phenotype in their diseases (2):
- CPT2 (carnitine palmitoyltransferase 2): carnitine palmitoyl transferase II deficiency, neonatal form (OMIM:608836)
- NDE1 (nudE neurodevelopment protein 1): Hydranencephaly (ORPHA:2177, frequent)
